Organism: Mus musculus
Source: singleCellBase
Tissue: Epiblast stem cells

Markers, PMID 30118958 (1):
Fgf5

Cell type: Epiblast stem cells, Epiblast stem cells
Papers: A single cell transcriptional portrait of embryoid body differentiation and comparison to progenitors of the developing embryo
